Curated Gene Ontology annotations of one organism
Evidence codes: IDA direct assay; ISS sequence or structural similarity

magnesium ion binding (molecular function, GO:0000287)
- STSU_20912 (Tsukubadiene synthase): enables, ISS

terpene synthase activity (molecular function, GO:0010333)
- STSU_20912: enables, IDA PMID:25605043; enables, IDA PMID:28146322

Organism: Streptomyces tsukubensis NRRL18488
